# NKX2-5 (NK2 homeobox 5)

Organism: Homo sapiens
Source: ChEA3 tissue library, upper GI
Content: genes co-expressed with the factor in samples of this tissue

Co-expressed genes (300):
RP11-66N5.2 EIF3LP3 ZNF541 RPL35AP23 OR52N4 GNAI2P2 RP13-313G19.2 NF1P6 AC016772.4 RP11-466G12.2 NPM1P42 RPSAP67 RP11-507K13.6 KRT18P16 YBX1P9 CALM1P2 RP11-115D7.3 XKR3 RNF6P1 RP11-1072C15.7 CTD-2224J9.8 CDRT15P5 RP11-143N13.3 IMMP1LP3 SSX9P
RPS17P15 RP6-166C19.22 HAO1 RP11-609L23.2 IGBP1P4 LL0XNC01-16G2.1 RPS26P49 EEF1B2P5 HMGB3P19 HNRNPCP10 RP11-100N3.2 RP11-60C6.3 RP11-586E1.1 RPL13AP OR7D1P CTC-461H2.3 ZNRF4 FYTTD1P1 RP11-336N8.1 KRT18P8 KRT8P43 ZFAND6P1 TUBB4BP2 RP11-474C8.3 RP11-497J7.1
SPMAP1 RP11-589M4.2 THUMPD1P1 RPL34P3 VN2R1P RPL36P20 CST2 MTND4LP26 RP11-25P11.2 OR11H1 IL4 RP11-77P16.1 RP13-266I11.1 OR10R3P OR2A2 RP11-142L4.2 PRSS46P NLRP9P1 RP11-216M21.4 KRT18P46 SOD1P1 AC025750.7 NPS RPL39P26 RP11-561N12.2
SLC16A14P1 IGBP1P5 CTD-2313N18.8 NUDT19P4 RP11-677O4.4 EIF4E2P2 USP17L6P COX5BP2 OR4C50P RP11-115A15.4 AC006326.3 FCER2 EIF3KP3 RP11-230C9.1 RP11-472F14.4 RP11-681L4.2 SUMO2P18 TMPOP1 AC005588.2 RP11-536C10.21 RP11-64C12.7 RP11-93H10.1 RPSAP33 UBE2V2P1 RP1-127B20.4
AF238380.8 U82671.8 SLAMF1 ZNHIT1P1 RP11-616K6.1 MGAT2P1 RP11-340I6.5 HMGB1P32 CSN1S1 SOX14 MARK2P15 RP11-21G20.4 ZNF877P HSPA8P17 RP11-74D7.1 CABP5 RPS26P56 KB-1090H4.2 RP11-44N17.1 GMFB DGAT2L6 RP11-210H10__A.1 PRAMEF6 AC009963.6 NPM1P12
IGLV3-12 ARL2BPP6 RPS2P41 AC010240.3 RP11-66B24.3 RPL23AP26 HEATR9 RP11-350E12.6 RP6-22P16.1 FRG2JP NDUFS5P5 GVINP2 RP11-75A9.1 SNRPGP20 RP13-362E11.3 GOLGA6L6 TERF1P3 RP11-435O11.5 RP11-386B13.1 DYTN RP11-363H12.1 SLC45A2 OR11H5P RP3-455H14.1 RP11-665E10.1
DPPA3P2 CTD-2102P23.1 MTND6P25 PNLIP EI24P4 LIN28AP2 RP4-668E10.3 POU5F1P3 RP3-358H7.1 CFHR5 KRT8P2 HMGN1P7 RPS10P27 OR4G2P RP13-977E11.1 DEFB118 TET1P1 NEUROG2 AC073465.1 AC004129.7 RP11-18M17.1 RNASE13 PGAM1P13 TRBVB YBX2P1
HTR3E SPDYE14 RP11-415I12.1 FAM204CP GPR32P1 RP11-521P1.1 HNRNPKP5 RFPL4B RP11-222O23.1 RP11-552J9.12 VN1R96P HAS1 MED15P6 RPL23AP31 NABP1 USP17L18 OR10K2 RP11-174C7.1 RP11-163O19.10 AL590763.5 EPYC RP11-492O8.1 CTBP2P5 RP11-526D8.7 OR52K2
CHCT1 GPM6A VSTM1 TATDN2P1 RP11-347C12.9 OR5AZ1P AL023875.1 RP11-1217F2.22 AC008746.9 AMZ2P2 HTATSF1P1 SENP7 RP11-168P6.2 CTD-2146O16.1 RPL7P52 DRD5P2 ESRRB RP13-577H12.3 EIF4BP1 XXBAC-BPGBPG34I8.2 PSAT1P1 RP11-397P13.7 PRAMEF26 RP11-536C10.14 EYA1
MRPS18BP2 RPL31P33 ARL2BPP1 RPL23AP56 NEFMP1 SLC22A14 GOLGA6B CCDC34P1 MBD3L1 HSPE1P16 GAPDHP45 PRCP EIF1AXP2 RP11-802H3.1 KLLN DUX4L12 GS1-388B5.4 AC004899.3 TMEM14DP PRSS1 SLC34A1 RP1-34L19.1 WDR95P RP3-428A13.1 TRIM60P15
GOLGA2P8 RP11-137L10.5 RP5-945F2.1 ZNF26 MRPL15P1 ELL2P3 RP1-261D10.1 NOG RP11-588F10.1 RP1-140K8.3 CTD-2045M21.1 RNFT1P3 RP11-154D6.2 AC004383.3 RP11-179A10.2 SAGE1 HMGN1P14 RP11-1057N3.2 RP11-486M3.2 RPL9P33 NKX3-1 RP11-764I5.1 OR7E161P SRRM1P3 AKAIN1
TMEM82 BOLA2P1 PSMC1P4 RP11-127H13.1 AC007563.4 RP11-274M17.1 BAP1 ARID3A KLHL34 RP11-204M4.1 PRPF38AP1 RP11-166J5.1 PPARA RP11-57B24.2 RP13-93L13.2 AC005351.1 NAMPTP2 ZNF414 RP5-994D16.11 RP11-813P10.2 SLC25A6P2 FADS3 RPS29P12 OR2AH1P DUX4L33
